Set: Transglutaminase, C-terminal
Species: Homo sapiens
Database: Harmonizome dataset InterPro Predicted Protein Domain Annotations
Link: https://www.ebi.ac.uk/interpro/entry/IPR008958
Set type: protein domain
Association: protein-protein domain associations by sequence similarity to domain signatures
Measurement: association by computational motif search

Genes (9):
TGM5 TGM4 TGM6 EPB42 TGM3 TGM1 TGM7 TGM2 F13A1
